Organism: Homo sapiens
Source: DSigDB
Evidence: PubChem bioassay activity

Targets (5):
- CBX1 (chromobox 1): Potency 0.0106 uM
- MTOR (mechanistic target of rapamycin kinase): Potency 13.0918 uM
- VDR (vitamin D receptor): Potency 79.4328 uM
- DRD3 (dopamine receptor D3)
- EHMT2 (euchromatic histone lysine methyltransferase 2): Potency 14.1254 uM

Compound: isoproterenol
